Phenotype: abnormal Boettcher cell morphology
Species: Mus musculus
Database: Mouse Genome Informatics, Mammalian Phenotype annotations of single-gene genotypes
Description: any structural anomaly of the polyhedral cells located on the basilar membrane beneath the Claudius cells in the basal turn of the cochlea, and considered supporting cells for the organ of Corti; Boettcher cells interweave with each other, project microvilli into the intercellular space, show high levels of calmodulin, and may be involved in mediating Ca(2+) regulation and ion transport
Identifier: MP:0011739
Synonyms: abnormal Bottcher cell morphology; abnormal Bottcher's cell morphology
Parent terms: is a abnormal cochlea morphology

Genes whose perturbation gives this phenotype (1):
- Slc12a2 (solute carrier family 12, member 2): Slc12a2<tm2Bhk>/Slc12a2<tm2Bhk> PMID:11377879
